# cataract 36

Organism: Rattus norvegicus
Source: Rat Genome Database disease ontology annotations
Evidence codes: ISO sequence orthology

A cataract that has material basis in homozygous mutation in the TDRD7 gene on chromosome 9q22.33.

Genes annotated directly (1):
- Tdrd7 (tudor domain containing 7): ISO from OMIM; ISO from ClinVar PMID:21436445

Identifier: DOID:0110247
Synonyms: autosomal recessive congenital cataract 4; CATC4; CTRCT36; TDRD7-RELATED DISORDER
Parent terms: is a autosomal recessive disease; is a cataract
